Organism: Homo sapiens
Source: Harmonizome dataset GO Biological Process Annotations
Set type: biological process
Association: gene-biological process associations from curated gene annotations
Measurement: association by literature curation

Genes (8):
ADRA2B GPER1 LCK OXT OXTR TACR1 TACR2 TACR3

Gene set: positive regulation of uterine smooth muscle contraction
Any process that modulates the frequency, rate or extent of uterine smooth muscle contraction. (Gene Ontology, GO_0070474)
Link: http://amigo.geneontology.org/amigo/term/GO:0070474
